Organism: Homo sapiens
Source: miEAA, miRPathDB Reactome mature

microRNAs (4):
- hsa-miR-3667-5p
- hsa-miR-5004-3p
- hsa-miR-323a-3p
- hsa-miR-203a-3p

microRNA set: Triglyceride metabolism
